G-rich strand telomeric DNA binding
Homo sapiens, Harmonizome dataset GO Molecular Function Annotations 2023

Link: http://amigo.geneontology.org/amigo/term/GO:0098505
Set type: molecular function
Association: gene-molecular function associations from curated gene annotations
Measurement: association by literature curation

Genes (10):
CTC1, HNRNPA1, HNRNPA2B1, NABP2, POT1, RPA1, RPA2, TERF1, TERF2, TERF2IP
